# TRIF-mediated programmed cell death

Organism: Rattus norvegicus
Source: Reactome, Enrichment Map gene sets
Note: members projected from human orthologs

Genes (9):
Casp8 Cd14 Fadd Ly96 Ripk1 Ripk3 Ticam1 Ticam2 Tlr4

Identifier: 10186209
